Organism: Rattus norvegicus
Source: Gene Ontology annotations
Aspect: biological process
Evidence codes: IBA biological aspect of ancestor; IEA electronic annotation; ISO sequence orthology; TAS traceable author statement

Genes annotated directly (2):
- Dao (D-amino-acid oxidase): involved in, IEA; ISO
- Srr (serine racemase): acts upstream of or within, ISO | involved in, TAS PMID:20106978; IBA; IEA; ISO

GO term: D-serine biosynthetic process
The chemical reactions and pathways resulting in the formation of D-serine, the D-enantiomer of serine, i.e. (2R)-2-amino-3-hydroxypropanoic acid. D-serine is often formed by racemization of L-serine.
Identifier: GO:0070179
Synonyms: D-serine anabolism; D-serine biosynthesis; D-serine formation; D-serine synthesis
Parent terms: is a amino acid biosynthetic process; is a non-proteinogenic amino acid biosynthetic process
